# negative regulation of myoblast fusion

Organism: Xenopus tropicalis
Source: Gene Ontology annotations
Aspect: biological process
Evidence codes: ISS sequence or structural similarity

Any process that stops, prevents or reduces the frequency, rate or extent of myoblast fusion.

Genes annotated directly (1):
- tmem182 (transmembrane protein 182): acts upstream of or within, ISS

Identifier: GO:1901740
Synonyms: down regulation of myoblast fusion; down-regulation of myoblast fusion; downregulation of myoblast fusion
Parent terms: is a negative regulation of syncytium formation by plasma membrane fusion; is a regulation of myoblast fusion
Regulates: negatively regulates myoblast fusion
